# N-acetyllactosaminide beta-1,6-N-acetylglucosaminyltransferase activity

Organism: Gallus gallus
Source: Gene Ontology annotations
Aspect: molecular function
Evidence codes: IEA electronic annotation

Catalysis of the reaction: a beta-D-galactosyl-1,4-N-acetyl-beta-D-glucosaminyl derivative + UDP-N-acetyl-alpha-D-glucosamine = an N-acetyl-beta-D-glucosaminyl-1,6-beta-D-galactosyl-1,4-N-acetyl-beta-D-glucosaminyl derivative + UDP + H+.

Genes annotated directly (1):
- A0A8V1A1P7: enables, IEA

Identifier: GO:0008109
Parent terms: is a acetylglucosaminyltransferase activity
